Organism: Sus scrofa
Source: Gene Ontology annotations
Aspect: biological process
Evidence codes: IEA electronic annotation

Genes annotated directly (1):
- CACNA2D3 (calcium voltage-gated channel auxiliary subunit alpha2delta 3): involved in, IEA

Further genes annotated to more specific terms (20):
IL1RAP, SLITRK2, MDGA1, NTNG2, GPC4, IL1RAPL2, IL1RAPL1, LRRTM3, EIF4G1, SLITRK1, APP, LRFN4, SLITRK3, SNCA, LRRC4B, FZD1, LRFN5, VPS35, WNT7A, WNT3A

GO term: regulation of presynapse organization
Any process that modulates the physical form of a presynapse.
Identifier: GO:0099174
Synonyms: regulation of presynapse organisation; regulation of presynapse structure
Parent terms: is a regulation of synapse organization
Regulates: regulates presynapse organization
Child terms with annotated genes: regulation of presynapse assembly (19); regulation of terminal button organization (1)
